Relations of Homo sapiens CDH8 in curated interaction databases, through Pathway Commons

CDH8 interacts with ARVCF (IntAct/BioGRID) [PMID 28514442, 33961781]; BCAM (IntAct/BioGRID) [PMID 28514442, 33961781]; CDH1 (BioGRID) [PMID 33961781]; CDH12 (BioGRID) [PMID 33961781]; CELSR2 (BioGRID) [PMID 33961781]; CTNNA1 (IntAct/BioGRID) [PMID 28514442, 33961781]; CTNNA2 (IntAct/BioGRID) [PMID 28514442, 33961781]; CTNNB1 (IntAct/BioGRID/HPRD) [PMID 9521872, 28514442, 33961781]; CTNND1 (IntAct/BioGRID) [PMID 28514442, 33961781]; EXOG (IntAct/BioGRID) [PMID 28514442]; HADHA (IntAct/BioGRID) [PMID 28514442, 33961781]; HADHB (IntAct/BioGRID) [PMID 28514442, 33961781]; JUP (IntAct/BioGRID) [PMID 28514442, 33961781]; NYNRIN (IntAct/BioGRID) [PMID 28514442, 33961781]; PCDH1 (BioGRID) [PMID 33961781]; PKP4 (IntAct/BioGRID) [PMID 28514442, 33961781]; PLD2 (IntAct/BioGRID) [PMID 28514442, 33961781]; PSEN1 (IntAct/BioGRID) [PMID 28514442, 33961781]; PTCD2 (IntAct/BioGRID) [PMID 28514442]; TMTC4 (IntAct/BioGRID) [PMID 28514442, 33961781]; TYK2 (IntAct/BioGRID) [PMID 28514442, 33961781].